Set: negative regulation of secretion
Species: Homo sapiens
Database: Harmonizome dataset GO Biological Process Annotations 2025
Description: Any process that stops, prevents, or reduces the frequency, rate or extent of the controlled release of a substance from a cell or a tissue. (Gene Ontology, GO_0051048)
Link: http://amigo.geneontology.org/amigo/term/GO:0051048
Set type: biological process
Association: gene-biological process associations from curated gene annotations
Measurement: association by literature curation

Genes (14):
EGF NRG1 VAMP3 NR1H3 SPX CD74 VAMP8 DCANP1 NEUROG1 TFF2 ERBB3 PTGER3 TIFAB CYP4F2
